palmitoleyl hydrolase activity
Xenopus laevis, Gene Ontology annotations

Catalysis of a hydrolase reaction that removes a palmitoleyl moiety, a 16-carbon monounsaturated fatty acid (C16:1), from some substrate.

Identifier: GO:1990699
Parent terms: is a carboxylic ester hydrolase activity
Aspect: molecular function
Evidence codes: IEA electronic annotation; TAS traceable author statement

Genes annotated directly (2):
- notum.L (notum, palmitoleoyl-protein carboxylesterase L homeolog): enables, TAS PMID:25771893; IEA
- notum.S (notum, palmitoleoyl-protein carboxylesterase S homeolog): enables, TAS PMID:25771893; IEA
